# Rhinosinusitis, Allergic Fungal

Organism: Rattus norvegicus
Source: Rat Genome Database disease ontology annotations
Evidence codes: ISO sequence orthology

Inflammation of the NASAL MUCOSA in the NASAL CAVITIES and in one or more of the PARANASAL SINUSES due to an allergic reaction to aerosolized environmental fungi, usually of the dematiaceous species, in an immunocompetent host.

Genes annotated directly (1):
- RT1-Bb (RT1 class II, locus Bb): ISO PMID:15577839

Identifier: DOID:9000877
Synonyms: AFRS
Parent terms: is a Allergic Rhinosinusitis
